# NPW

Organism: Homo sapiens
Source: Harmonizome dataset Guide to Pharmacology Protein Ligands of Receptors
Set type: ligand (protein)
Association: receptor-ligand (protein) associations by expert curation
Measurement: association by literature curation

neuropeptide W. The product of this gene is processed into 23- and 30-amino acid neuropeptides that bind and activate two G-protein coupled receptors in the central nervous system. The neuropeptides have been shown to enhance cortisol secretion from adrenal cells through the adenylate cyclase/protein kinase A signaling cascade. The preproprotein is translated using a non-AUG initiation codon that is inferred from analyses of the mouse ortholog. [provided by RefSeq, Jul 2008] (NCBI Entrez Gene Database, 283869)

Genes (2):
- NPBWR1 (neuropeptides B and W receptor 1)
- NPBWR2 (neuropeptides B and W receptor 2)

Link: http://www.guidetopharmacology.org/GRAC/LigandDisplayForward?ligandId=283869
